# Hepatoblasts

Organism: Homo sapiens
Source: Enrichr library PanglaoDB Augmented 2021
Set type: marker genes of a cell type
Resource: https://panglaodb.se/

Genes (114):
A1CF, ABCC6P1, ADGRG6, ADH6, AFP, AHSG, ALB, AMBP, AP1M2, APOB, APOC3, APOH, ARHGEF16, BAIAP2L1, C11orf52, CARD10, CBLC, CDH1, CEBPA, CGN, CHMP4C, CLDN1, CLDN2, CLDN3, CLDN4,
CPN1, DLK1, DNAJC22, DSG2, DSP, EFNA1, ELF3, EPB41L4B, EPCAM, EPS8L3, ERBB3, ESRP2, F2, FABP1, FGA, FGB, FGFR4, FGG, FGL1, FOXA1, FOXA2, FOXA3, FOXM1, FZD5, GATA6,
GGT1, GJB1, GOLT1A, GPRC5C, GRB7, GSTA2, HABP2, HHEX, HMGCS2, HNF1A, HNF1B, HNF4A, HNF4G, IL22RA1, KIF12, KRT14, KRT18, KRT19, KRT8, LAD1, LGR4, MAL2, MAP2K4, MAT1A, MET,
MYO5B, NR0B2, NR1H4, PAH, PCSK9, PKP2, PKP3, PLA2G12B, PRODH2, PROX1, PRSS8, PTPRF, RAB17, RHPN2, RIPK4, RNF128, S100A14, SDC1, SERPINA4, SERPINA5, SERPINA6, SERPINA7, SLC2A2, SLC39A5, SLC44A3,
SMAD5, SMLR1, SOWAHB, TM4SF4, TM4SF5, TMEM37, TOM1L1, TRIM15, TTR, UGT1A6, UGT2A3, UGT2B10, UGT2B7, UNC93A
